Organism: Homo sapiens
Source: Harmonizome dataset DisGeNET Gene-Disease Associations
Set type: disease
Association: gene-disease associations curated from genetic association studies
Measurement: genetic association by data aggregation from genome-wide association and other genetic association studies

Genes (498):
RSPH4A, DUSP2, DHDDS, CTNNB1, NES, FANCG, SMS, CXCL8, GH1, TNFRSF1A, ADCYAP1R1, NID1, LIG4, FANCA, CFAP298, PCBD1, NRAS, MBOAT7, ARFGEF2, MC1R, SLC29A3, NF1, CRB2, IDS, KDM6A,
UFD1, SMARCA1, SUMF1, CDKN1C, ERCC8, ALDH3A2, MPDZ, CHD7, ITGB1, OFD1, PAK1, DPH1, WDR81, NF2, E2F5, SLC17A5, RXYLT1, B4GALT1, GPC3, KATNIP, TNFSF11, B9D2, DLL4, KRAS, GLIS2,
MUC1, NMNAT2, HMGB1, TBXT, FANCC, MARK2, SFTPA2, RAD51C, COMT, CTNND1, AP1S2, SLC25A24, ARX, HCCS, RSPH3, GPSM2, RHOF, LAMB1, NCAM1, PAX3, PRKD1, DHCR24, CEP290, S100B, CCL2,
COMMD3-BMI1, PRKAR1A, HBA2, ZNHIT3, FAM111A, CNTNAP1, RFWD3, NHERF1, RUVBL1, LARGE1, SEC24D, TMEM216, DNAAF6, PTDSS1, AQP1, DNAI2, NME5, CREBBP, IFNG, NME7, IL24, SLX4, TRPC1, CTSK, SNX10,
ZMYND10, COL1A2, DNAAF3, CFAP300, PUS3, SHOC2, ERCC2, MAPKBP1, FANCF, MKS1, HRAS, RSPH9, GLP1R, ARL3, B3GLCT, CPVL, GALC, ADAMTS20, VANGL1, FANCL, HSPD1, ECI1, SPAG6, CEP104, OSTM1,
ERCC5, TREM2, SMARCA4, UGCG, FANCM, MMACHC, FANCD2, B3GNT1, FANCI, PRDM16, PTCH2, ANKS3, COX7B, VAC14, NAPA, BRCA1, CPLANE1, PIK3CB, SMOC1, NDUFB11, AVP, PDGFB, ACE, PDGFRB, MAP2K2,
TSC2, HNRNPU, ARL13B, B3GAT3, RPGRIP1, KIF4A, SLC4A10, ODAD4, ANKS6, CCDC22, ERF, GBA1, TBX1, SMARCB1, SOX2, PPP2R5D, MCIDAS, PSMD10, ITPR1, DNAJC13, RPGRIP1L, SOX9, FKRP, APP, BOK,
TMEM138, FGFR2, EYA1, PIK3CD, RECQL4, FUZ, CCDC39, NFIX, TBPL1, ARVCF, PPP1CB, CSPP1, BBS9, DAG1, LMBR1, ESCO2, DNAAF1, FLNA, GLDC, IGFBP1, PALB2, CRPPA, BRCA2, POMK, POMGNT1,
NDC80, ODAD1, HBA1, ERCC6, ERCC3, RNF125, EXOC3L2, S100A10, ACSM3, LAMC2, P4HB, INPP5E, SEC24C, DOCK6, PPP2R1A, DLG5, EOGT, SFTPA1, PKNOX2, CCDC85C, ODAD2, RREB1, CCDC88C, NPHP3, CSF1R,
CRP, CEP120, C3, CNTN6, KIF1A, CLCN7, DRC2, WNT3, VHL, RSPO2, BLTP1, MAP2K1, EPO, CD68, MAD2L2, GLI2, NR1I2, COX6B1, ZIC2, EML1, ERCC4, RPGR, MUSK, PROM1, CCDC40,
LRRC56, IFT43, CCDC28B, CDH5, DPCD, CETN2, SIN3A, GCLC, ASRGL1, WNT1, GFAP, CDC42, KLF6, DNAH11, BMP4, JMJD1C, WASHC5, BRIP1, TCHH, PAFAH1B1, APOE, PIK3CG, NEK8, GMPPB, RSPH1,
ZNF423, ARHGAP31, MED12, RAP1B, ADD1, CEP41, MINDY4, UBE2T, SUFU, DNAH3, AK7, CFAP43, NFIA, L1CAM, MYC, NT5E, PPARA, HYDIN, NME8, FZD3, SOX3, RAP1A, CHST3, CEP55, TMEM237,
TYROBP, ENOPH1, TBX15, DNAAF2, PORCN, PSMG1, GLB1, FGFR3, FGFR1, IGF1, COL18A1, NTF3, NOTCH2, LDLR, SFTPC, RAD51, TUBB3, PSEN1, POLR3A, SLC12A2, CDCA8, COL4A1, PRL, SIK3, DNAAF5,
TP63, FRAS1, PRDX1, KMT2D, DNAI1, CNR2, ENDOU, HIRA, POMGNT2, NPHP1, WASF1, GPC4, E2F1, SFTA2, CELSR2, NOTCH1, IKBKB, DCDC2, POMT1, BMI1, KIF7, TGFB1, ARSB, GNAQ, STK36,
PLOD1, HYLS1, DRC1, BICD2, ARHGAP24, ADAMTS9, TCIRG1, EXOSC6, TNFRSF11A, PAX2, VIM, PIK3CA, PAK3, TMEM107, MBTPS2, TP73, TYRP1, XRCC2, PTPN11, GUSB, PTCH1, BRAF, SLC52A2, MTM1, B9D1,
PKD2, PER2, SF3B4, CNTN5, FLVCR2, FOXJ1, F2R, AQP4, TNF, AR, EGF, ZBTB20, F3, RNF34, KIF27, NPHP4, AFP, DNAJB13, INVS, KIAA0586, DNAAF4, TCTN1, SPEF2, TMEM231, PIEZO2,
DNAAF19, F5, TMEM92, CENPF, CYP26C1, CFAP52, CCNO, TRPV4, TMEM67, CHPT1, POMT2, GAS2L2, VANGL2, GP1BB, TSC1, AKT3, ODAD3, PLG, SNX27, HBEGF, UMOD, NEO1, SLC25A1, NXPH1, PTEN,
HDAC6, NELL1, IL6, OGDH, IDUA, FOXC1, TP53, TTC8, TCTN2, AK8, MYH2, FBN1, CORO1A, ARMC9, ACHE, SLC13A5, FKTN, CD163, PIBF1, BUB1B, SPAG1, RND3, RBPJ, AHI1, CILK1,
PIK3R2, DRC4, FANCE, ISLR2, AMER1, TAFAZZIN, PCM1, PMPCA, NFIB, RNASEH2A, ALB, BDNF, BCL2, PDHA1, GLI3, MTOR, CSF2, ZIC3, B3GALNT2, WDPCP, CC2D2A, EBP, FTO, NSUN2, SLC20A2,
DMPK, FIG4, SFTPD, DHCR7, VSX1, CCND2, ROGDI, IFT122, IL1B, PYCR1, MLYCD, POR, DDX25, IL4, MFN2, PEX19, PRNP, DNAH1, FANCB, DNAL1, ULK4, DNAAF11, DNAH5

Gene list: Hydrocephalus
A cerebral degeneration characterized by an abnormal accumulation of cerebrospinal fluid in the ventricles of the brain, leading to progressive enlargement of the head. (Human Disease Ontology, DOID_10908)
Link: https://www.disgenet.org/browser/0/1/0/C0020255
